Organism: Homo sapiens
Source: Alliance of Genome Resources disease annotations
Evidence codes: IAGP association of genotype and phenotype

Associated genes (1):
- GNB4 (G protein subunit beta 4): implicated, IAGP

Disease: Charcot-Marie-Tooth disease dominant intermediate F
A Charcot-Marie-Tooth disease intermediate type that has material basis in heterozygous mutation in the GNB4 gene on chromosome 3q28.
Identifier: DOID:0110206
Synonyms: autosomal dominant intermediate Charcot-Marie-Tooth disease type F; CMTDIF; GNB4-RELATED CONDITION
Parent terms: is a Charcot-Marie-Tooth disease intermediate type; is a autosomal dominant disease
